Oral mucosal papule
Homo sapiens, Human Phenotype Ontology gene annotations

A small (less than 5 mm in diameter), elevated, circumscribed, solid, palpable mass located in thte mucosa of the oral cavity.

Identifier: HP:6000957
Parent terms: is a Abnormal buccal mucosa morphology

Genes with this phenotype in their diseases (2):
- FLCN (folliculin): Birt-Hogg-Dubé syndrome (ORPHA:122, occasional)
- PRDM10 (PR/SET domain 10): Birt-Hogg-Dubé syndrome (ORPHA:122, occasional)
